Phenotype: decreased acid phosphatase activity
Species: Schizosaccharomyces pombe
Database: PomBase single-locus phenotype annotations
Description: A molecular function phenotype in which the observed rate of acid phosphatase activity is decreased.
Identifier: FYPO:0001045
Synonyms: reduced acid phosphatase activity
Parent terms: is a decreased catalytic activity; is a abnormal acid phosphatase activity
Child terms with annotated genes: decreased acid phosphatase activity during cellular response to phosphate starvation (3)

Genes whose perturbation gives this phenotype (26):
- rpb1 (DNA-directed RNA polymerase II subunit Rpb1): rpb1-CTD-T4A,S7A(r5-r29) (amino_acid_mutation, Not assayed or wild type, Enzyme assay data) PMID:29414789; rpb1-S7E(CTD-18repeats) (amino_acid_deletion_and_mutation, Not assayed or wild type, Enzyme assay data) PMID:26264592; rpb1-CTD-T4A (amino_acid_mutation, Not assayed or wild type, Enzyme assay data) PMID:32546512; 6 more
- snf22 (SWI/SNF ATP-dependent chromatin remodeler Snf22): snf22delta (deletion, Enzyme assay data) PMID:38899862; snf22-D996A-E997A (amino_acid_mutation, Not assayed or wild type, Enzyme assay data) PMID:38899862
- pho4 (thiamine-repressible acid phosphatase Pho4): pho4-4 (unknown, Not assayed or wild type, Enzyme assay data) PMID:1868574
- nc-pho1 (ncRNA): nc-pho1delta(472-864) (partial_nucleotide_deletion, Not assayed or wild type, Enzyme assay data) PMID:30355770
- pho1 (extracellular acid phosphatase Pho1): pho1-44 (unknown, Not assayed or wild type, Enzyme assay data) PMID:3536917; pho1-44 (unknown, Not assayed or wild type, Substance quantification) PMID:1394510; pho1-118 (unknown, Enzyme assay data) PMID:3447747; 1 more
- sol1 (SWI/SNF complex subunit Sol1): sol1delta (deletion, Enzyme assay data) PMID:38899862
- ppn1 (cleavage and polyadenylation specificity factor complex-associated protein): ppn1delta (deletion, Enzyme assay data) PMID:32546512; ppn1delta (deletion, Enzyme assay data) PMID:30355770
- ctf1 (cleavage and polyadenylation specificity factor complex subunit Ctf1): ctf1delta (deletion, Enzyme assay data) PMID:32546512; ctf1delta (deletion, Enzyme assay data) PMID:30355770
- asp1 (inositol hexakisphosphate kinase/inositol pyrophosphate synthase): asp1delta (deletion, Enzyme assay data) PMID:34967420; asp1-D333A (amino_acid_mutation, Not assayed or wild type, Enzyme assay data) PMID:32546512; asp1-D333A (amino_acid_mutation, Not assayed or wild type, Enzyme assay data) PMID:36882296
- sec3 (exocyst complex subunit Sec3): sec3-S201A (amino_acid_mutation, Not assayed or wild type, Substance quantification) PMID:30726745
- pho7 (transcription factor Pho1): pho7-R323A-TAP (amino_acid_mutation, Not assayed or wild type, Enzyme assay data) PMID:30212894; pho7-Q287A-TAP (amino_acid_mutation, Not assayed or wild type, Enzyme assay data) PMID:30212894; pho7-Y335F (amino_acid_mutation, Not assayed or wild type, Enzyme assay data) PMID:31010807; 16 more
- ssu72 (RNA polymerase II CTD phosphatase Ssu72): ssu72-C13S (amino_acid_mutation, Not assayed or wild type, Enzyme assay data) PMID:32546512; ssu72-C13S (amino_acid_mutation, Not assayed or wild type, Enzyme assay data) PMID:30355770; ssu72-C13S (amino_acid_mutation, Not assayed or wild type, Enzyme assay data) PMID:26264592
- mmi1 (YTH family RNA-binding protein Mmi1): mmi1delta (deletion, transcript expression level) PMID:32546512
- dis2 (type 1 serine/threonine-protein phosphatase catalytic subunit Dis2): dis2delta (deletion, Enzyme assay data) PMID:32546512; dis2delta (deletion, Enzyme assay data) PMID:30355770
- pin1 (peptidyl-prolyl cis-trans isomerase Pin1): pin1-C125A (amino_acid_mutation, Not assayed or wild type, Enzyme assay data) PMID:32282918; pin1delta (deletion, Enzyme assay data) PMID:32282918; pin1-S15A-R16A (amino_acid_mutation, Not assayed or wild type, Enzyme assay data) PMID:32282918; 3 more
- prt2 (ncRNA): prt2-HomoID-like-sequence-mutant (nucleotide_mutation, Not assayed or wild type, Enzyme assay data) PMID:29414789
- pqr1 (ubiquitin-protein ligase E3): spx1-C394A,C397A (amino_acid_mutation, Not assayed or wild type, Enzyme assay data) PMID:35012333; spx1-Y26A,K30A,K34A (amino_acid_mutation, Not assayed or wild type, Enzyme assay data) PMID:35012333; spx1-C374A,C377A (amino_acid_mutation, Not assayed or wild type, Enzyme assay data) PMID:35012333; 2 more
- rhn1 (RNA polymerase II transcription termination factor): rhn1delta (deletion, Enzyme assay data) PMID:32546512; rhn1delta (deletion, Enzyme assay data) PMID:30355770
- pho84 (inorganic phosphate transporter): pho84-TATA-box-mutant (nucleotide_mutation, Not assayed or wild type, Enzyme assay data) PMID:29414789
- cft1 (mRNA processing protein Cft1): cft1-C823R (amino_acid_mutation, Not assayed or wild type, Enzyme assay data) PMID:35012333
- nup211 (nucleoporin nup211): nup211-Q1353* (partial_amino_acid_deletion, Not assayed or wild type, Enzyme assay data) PMID:41974504
- kcs1 (inositol polyphosphate kinase): kcs1-E834K (amino_acid_mutation, Not assayed or wild type, Enzyme assay data) PMID:38133430; kcs1-R332T (amino_acid_mutation, Not assayed or wild type, Enzyme assay data) PMID:38133430; kcs1-L338R (amino_acid_mutation, Not assayed or wild type, Enzyme assay data) PMID:38133430
- swd22 (Set1C-histone-H3K4 methyltransferase complex subunit Swd2): swd22delta (deletion, Enzyme assay data) PMID:32546512; swd22delta (deletion, Enzyme assay data) PMID:30355770
- duf89 (cobalt/nickel-dependent phosphatase): duf89+ (wild_type, Overexpression, Enzyme assay data) PMID:36882296
- rsm1 (zinc finger C3HC-type containing RNA export factor Rsm1): rsm1delta (deletion, Enzyme assay data) PMID:41974504
- plc1 (phosphoinositide phospholipase C Plc1): plc1-A859V (amino_acid_mutation, Not assayed or wild type, Enzyme assay data) PMID:38133430; plc1-P708L (amino_acid_mutation, Not assayed or wild type, Enzyme assay data) PMID:38133430
